Organism: Homo sapiens
Source: miEAA, GO Annotations indirect mature

microRNAs (126):
- hsa-miR-100-3p
- hsa-miR-106a-5p
- hsa-miR-106b-5p
- hsa-miR-1225-3p
- hsa-miR-1233-3p
- hsa-miR-1255b-2-3p
- hsa-miR-126-5p
- hsa-miR-128-3p
- hsa-miR-1286
- hsa-miR-140-3p
- hsa-miR-142-5p
- hsa-miR-148b-3p
- hsa-miR-149-5p
- hsa-miR-15a-3p
- hsa-miR-17-5p
- hsa-miR-192-5p
- hsa-miR-20a-5p
- hsa-miR-20b-5p
- hsa-miR-216a-3p
- hsa-miR-24-3p
- hsa-miR-302a-5p
- hsa-miR-3180
- hsa-miR-3180-3p
- hsa-miR-3190-3p
- hsa-miR-3196
- hsa-miR-335-5p
- hsa-miR-340-5p
- hsa-miR-3665
- hsa-miR-3670
- hsa-miR-3681-3p
- hsa-miR-3692-3p
- hsa-miR-375-3p
- hsa-miR-376a-3p
- hsa-miR-376b-3p
- hsa-miR-383-3p
- hsa-miR-3914
- hsa-miR-410-3p
- hsa-miR-4282
- hsa-miR-4284
- hsa-miR-4327
- hsa-miR-4423-5p
- hsa-miR-4436a
- hsa-miR-4436b-3p
- hsa-miR-4453
- hsa-miR-4477a
- hsa-miR-4508
- hsa-miR-4528
- hsa-miR-4538
- hsa-miR-455-3p
- hsa-miR-4632-5p
- hsa-miR-4652-3p
- hsa-miR-4678
- hsa-miR-4705
- hsa-miR-4743-3p
- hsa-miR-4760-3p
- hsa-miR-4796-3p
- hsa-miR-4799-5p
- hsa-miR-496
- hsa-miR-5000-3p
- hsa-miR-5011-5p
- hsa-miR-5090
- hsa-miR-519d-3p
- hsa-miR-520g-3p
- hsa-miR-520h
- hsa-miR-526b-3p
- hsa-miR-526b-5p
- hsa-miR-548a-5p
- hsa-miR-548ab
- hsa-miR-548ac
- hsa-miR-548ad-5p
- hsa-miR-548ae-5p
- hsa-miR-548ak
- hsa-miR-548am-5p
- hsa-miR-548ap-5p
- hsa-miR-548aq-5p
- hsa-miR-548ar-5p
- hsa-miR-548as-3p
- hsa-miR-548as-5p
- hsa-miR-548au-5p
- hsa-miR-548av-5p
- hsa-miR-548ay-5p
- hsa-miR-548az-5p
- hsa-miR-548b-5p
- hsa-miR-548bb-3p
- hsa-miR-548bb-5p
- hsa-miR-548c-3p
- hsa-miR-548c-5p
- hsa-miR-548d-3p
- hsa-miR-548d-5p
- hsa-miR-548h-3p
- hsa-miR-548h-5p
- hsa-miR-548i
- hsa-miR-548j-5p
- hsa-miR-548k
- hsa-miR-548l
- hsa-miR-548m
- hsa-miR-548o-5p
- hsa-miR-548t-5p
- hsa-miR-548w
- hsa-miR-548y
- hsa-miR-548z
- hsa-miR-549a-3p
- hsa-miR-559
- hsa-miR-5590-3p
- hsa-miR-578
- hsa-miR-595
- hsa-miR-6499-3p
- hsa-miR-6516-5p
- hsa-miR-656-5p
- hsa-miR-6721-5p
- hsa-miR-6727-5p
- hsa-miR-6735-5p
- hsa-miR-6775-5p
- hsa-miR-6807-5p
- hsa-miR-6816-5p
- hsa-miR-6830-3p
- hsa-miR-6833-5p
- hsa-miR-6854-5p
- hsa-miR-6879-5p
- hsa-miR-764
- hsa-miR-7843-5p
- hsa-miR-7977
- hsa-miR-8054
- hsa-miR-93-5p
- hsa-miR-937-3p
- hsa-miR-98-5p

microRNA set: negative regulation of growth hormone receptor signaling pathway (GO:0060400)
